ON Unipolar brush cell, Cerebellum
Mus musculus, CellMarker 2.0

Papers: A transcriptomic atlas of mouse cerebellar cortex comprehensively defines cell types. Nature 2021 (PMID 34616064)
Tissue: Cerebellum
Condition: normal

Marker genes (2):
- Grm1 (glutamate receptor, metabotropic 1): experiment (PMID 34616064)
- Plcb4 (phospholipase C, beta 4): experiment (PMID 34616064)
